GO term: male germ-line stem cell population maintenance
Species: Danio rerio
Database: Gene Ontology annotations
Description: The process by which an organism or tissue maintains a population of male germ-line stem cells.
Identifier: GO:0036098
Parent terms: is a germ-line stem cell population maintenance
Aspect: biological process
Evidence codes: IMP mutant phenotype

Genes annotated directly (1):
- adad1 (adenosine deaminase domain containing 1 (testis-specific)): acts upstream of or within, IMP PMID:37552671
